Disease: Nijmegen breakage syndrome
Species: Homo sapiens
Database: GenCC gene-disease validity submissions
Identifier: MONDO:0009623

Genes (1):
- NBN (nibrin): definitive (autosomal recessive, ClinGen) PMID:9590180 PMID:10612394; strong (autosomal recessive, Labcorp Genetics (formerly Invitae)) PMID:119292 PMID:9590180; definitive (autosomal recessive, Myriad Women's Health); supportive (autosomal recessive, Orphanet) PMID:20301355; 3 more
